Organism: Homo sapiens
Source: miEAA, miRPathDB GO Cellular component mature

microRNAs (7):
hsa-miR-3137, hsa-miR-3174, hsa-miR-3179, hsa-miR-4525, hsa-miR-4694-3p, hsa-miR-5010-5p, hsa-miR-921

microRNA set: ubiquitin conjugating enzyme complex
